Transcription factor: RBAK (RB associated KRAB zinc finger)
Organism: Homo sapiens
Source: TFLink, small- and large-scale evidence (part 2 of 2)

Targets, continued:
MYCBPAP, MYH3, MYH9, MYL12A, MYL6B, MYLK2, MYO15A, MYO15B, MYO18B, MYO1D, MYO1E, MYO5A, MYO5B, MYO6, MYO9A, MYO9B, MYOCD, MYOF, MYORG, MYOT, MYRF, MZF1, N4BP2L2, NAA35, NAA38,
NAA80, NAB2, NABP2, NACA2, NADK, NADSYN1, NAGK, NAP1L1, NAPB, NAPEPLD, NARF, NARS1, NASP, NAT1, NAT10, NAT14, NAT9, NAXD, NBEA, NBPF1, NBR1, NCAM1, NCBP1, NCDN, NCKAP1L,
NCLN, NCOA3, NCOA7, NCOR2, NCR3, NCSTN, NDC1, NDE1, NDFIP1, NDRG4, NDST1, NDST2, NDUFA12, NDUFA2, NDUFA3, NDUFA7, NDUFA9, NDUFAB1, NDUFAF3, NDUFAF5, NDUFB10, NDUFB2, NDUFB3, NDUFB6, NDUFB9,
NDUFC2, NDUFC2-KCTD14, NDUFS5, NDUFV1, NDUFV3, NEB, NECAP1, NECTIN2, NECTIN4, NEDD4L, NEDD8, NEDD8-MDP1, NEDD9, NEFM, NEIL1, NEK11, NEK2, NEK7, NEK8, NELFA, NELFCD, NELFE, NEMF, NEMP1, NES,
NET1, NEURL1, NFAT5, NFATC2, NFATC2IP, NFATC3, NFE2L1, NFE2L2, NFE2L3, NFIC, NFIX, NFKB2, NFKBIA, NFKBIB, NFXL1, NGEF, NGFR, NHEJ1, NHERF2, NHLRC4, NHP2, NIBAN3, NICN1, NIM1K, NIN,
NINL, NIPSNAP2, NIT2, NKAIN4, NKIRAS1, NLN, NLRC5, NLRP1, NLRP7, NME1, NME2, NME3, NMRAL1, NMT1, NMT2, NOA1, NOC2L, NOC4L, NOD2, NOL11, NOL4, NOL6, NOL7, NOL8, NOLC1,
NOM1, NOP14, NOP16, NOP2, NOP56, NOP58, NOS3, NOSIP, NOTCH4, NOXO1, NPAS2, NPAT, NPEPL1, NPHP4, NPHS1, NPIPB2, NPL, NPLOC4, NPM1, NPM2, NPM3, NPPC, NPRL2, NPTN, NR1D1,
NR2C2, NR3C1, NR4A3, NR6A1, NRBF2, NRCAM, NRDC, NRDE2, NRG4, NRN1, NRP1, NRP2, NRSN1, NRSN2, NRXN2, NRXN3, NSD1, NSD3, NSDHL, NSFL1C, NSL1, NSMCE1, NT5C2, NT5C3A, NT5E,
NTAN1, NTHL1, NTPCR, NTRK1, NTRK2, NTRK3, NUAK1, NUB1, NUBP1, NUBPL, NUCB1, NUDC, NUDCD1, NUDCD3, NUDT12, NUDT13, NUDT16L1, NUDT17, NUDT21, NUDT4, NUDT4B, NUDT5, NUDT9, NUF2, NUFIP1,
NUMA1, NUP133, NUP153, NUP155, NUP188, NUP205, NUP210L, NUP35, NUP43, NUP58, NUP62, NUP85, NUP88, NUP93, NUP98, NUTF2, NXN, NXT1, NYAP1, OAS1, OAZ1, OAZ2, OBI1, OBSCN, OBSL1,
OCIAD1, OCRL, ODAD3, ODAD4, ODF1, ODF2, ODR4, OGA, OGFOD1, OGG1, OGT, OMA1, ONECUT1, OPA3, OPALIN, OPHN1, OPN1SW, OPRK1, OPRL1, OR1J2, OR52N1, ORAI2, ORC3, ORC4, ORMDL3,
OS9, OSBPL11, OSBPL2, OSBPL8, OSBPL9, OSCAR, OSGEP, OSGIN1, OSTM1, OTOA, OTUD1, OTUD4, OTUD5, OVGP1, P2RY4, P3H1, P3H3, P3H4, P4HA1, PA2G4, PAAT, PABPC1, PABPC4, PABPN1, PACC1,
PACRG, PACS1, PACSIN2, PAF1, PAFAH2, PAGE2B, PAGE3, PAIP2, PAK2, PAK6, PALLD, PALM2AKAP2, PAN2, PAN3, PANK3, PANK4, PAPLN, PAPOLA, PAPOLG, PAQR9, PARP10, PARP2, PARP6, PASK, PAWR,
PAX6, PBLD, PBRM1, PC, PCARE, PCBP2, PCDH1, PCDH15, PCDHA11, PCGF6, PCID2, PCIF1, PCLAF, PCM1, PCMT1, PCNT, PCNX2, PCNX3, PCNX4, PCP4, PCSK1N, PCSK4, PCSK6, PCTP, PCYT1A,
PDCD10, PDCD11, PDCD2L, PDE12, PDE4A, PDE4B, PDE4C, PDE6D, PDE8B, PDF, PDHA1, PDHB, PDIA4, PDIA5, PDLIM1, PDLIM2, PDXK, PDZD2, PDZD4, PDZD8, PDZK1IP1, PDZRN3, PEAK1, PEF1, PEG10,
PELI1, PELP1, PEMT, PES1, PEX10, PEX12, PEX13, PEX14, PEX26, PEX3, PEX5L, PEX6, PFAS, PFDN6, PFKFB2, PFKM, PFKP, PGAP2, PGBD3, PGBD4, PGD, PGK1, PGM1, PGM2L1, PGPEP1,
PGPEP1L, PGS1, PHACTR4, PHAF1, PHAX, PHB1, PHB2, PHC2, PHF11, PHF12, PHF13, PHF19, PHF21A, PHF23, PHF8, PHIP, PHKB, PHLPP1, PHPT1, PHTF2, PHYHD1, PHYHIP, PHYHIPL, PHYKPL, PI4KA,
PI4KB, PIAS3, PIDD1, PIERCE2, PIGG, PIGN, PIGQ, PIGU, PIH1D1, PIK3R1, PIK3R2, PIK3R5, PIP4K2A, PIP5K1A, PIP5K1B, PIPOX, PISD, PITPNM3, PITRM1, PITX1, PIWIL2, PJVK, PKIG, PKM, PKN1,
PKN3, PKNOX1, PKP1, PKP3, PLA2G2A, PLA2G4C, PLA2G6, PLAA, PLAGL2, PLAU, PLAUR, PLB1, PLCD3, PLCG1, PLD1, PLD2, PLD3, PLD4, PLD6, PLEKHA1, PLEKHA4, PLEKHA5, PLEKHA6, PLEKHA7, PLEKHA8,
PLEKHB1, PLK3, PLK5, PLLP, PLPP3, PLPP4, PLPP7, PLVAP, PLXDC1, PLXNB3, PMAIP1, PMEPA1, PML, PMM2, PMP22, PMPCA, PNCK, PNISR, PNKD, PNLIPRP1, PNO1, PNPLA6, PNPLA8, PNRC2, POC1A,
POC1B, POC1B-GALNT4, PODN, PODNL1, POFUT1, POFUT4, POGLUT2, POLA1, POLB, POLD2, POLDIP2, POLDIP3, POLE3, POLG2, POLH, POLK, POLL, POLN, POLR1A, POLR1B, POLR1E, POLR1G, POLR2A, POLR2B, POLR2C,
POLR2E, POLR3A, POLR3B, POLR3E, POLR3K, POLRMT, POM121, POM121C, POMGNT2, POMK, POMP, POMT1, POMT2, PON2, POP1, POP4, POU2F2, PPA2, PPARGC1B, PPCDC, PPCS, PPFIA4, PPIA, PPIB, PPIE,
PPIL2, PPIL4, PPM1F, PPM1L, PPME1, PPP1R11, PPP1R12A, PPP1R12B, PPP1R12C, PPP1R13L, PPP1R14A, PPP1R14B, PPP1R27, PPP1R36, PPP1R3D, PPP1R3F, PPP1R7, PPP1R8, PPP2R3C, PPP2R5B, PPP2R5C, PPP3CB, PPP4R3B, PPP4R4, PPP6C,
PPP6R1, PPRC1, PPTC7, PPY, PRADC1, PRAF2, PRCC, PRDM15, PRDM4, PRDM6, PRDX3, PRDX5, PRDX6, PREB, PREPL, PRH1, PRIM1, PRKAA2, PRKAB2, PRKACA, PRKAR1B, PRKCH, PRKCI, PRKCSH, PRKCZ,
PRKD3, PRKDC, PRKN, PRKRA, PRKRIP1, PRLH, PRLR, PRMT5, PRMT6, PRMT7, PROC, PROKR1, PRORP, PROSER1, PROSER3, PRPF19, PRPF31, PRPF38B, PRPF4, PRPF40B, PRPS2, PRPSAP1, PRR11, PRR12, PRR14,
PRR29, PRR3, PRR4, PRR7, PRR9, PRRC1, PRRC2B, PRRG2, PRRX1, PRSS16, PRSS22, PRSS38, PRSS54, PRSS8, PRUNE1, PRUNE2, PRXL2A, PSD3, PSEN2, PSENEN, PSG4, PSG8, PSG9, PSMA2, PSMA3,
PSMB1, PSMB3, PSMB4, PSMB5, PSMB6, PSMC2, PSMC3, PSMC4, PSMC6, PSMD10, PSMD11, PSMD12, PSMD13, PSMD2, PSMD3, PSMD4, PSMD7, PSME3, PSMF1, PSMG1, PSPH, PSTK, PSTPIP1, PTBP1, PTCD1,
PTCD3, PTDSS2, PTGDR, PTGER4, PTGES, PTGES3, PTH1R, PTK2, PTK2B, PTK7, PTMA, PTOV1, PTP4A1, PTPA, PTPN11, PTPN12, PTPN18, PTPN23, PTPN9, PTPRF, PTPRK, PTPRT, PTRHD1, PTS, PUM1,
PUM2, PURG, PUS10, PUS3, PVRIG, PWP1, PWWP3A, PXDN, PXMP2, PXMP4, PXT1, PYCR2, QKI, QRFPR, QRICH2, QTRT1, QTRT2, R3HCC1, R3HCC1L, R3HDM1, R3HDM2, RAB11A, RAB11FIP3, RAB18, RAB19,
RAB1A, RAB1B, RAB23, RAB29, RAB30, RAB38, RAB3B, RAB3C, RAB3GAP1, RAB3GAP2, RAB40B, RAB40C, RAB4A, RAB5B, RAB5C, RAB7B, RAB8B, RABAC1, RABGAP1L, RABL3, RABL6, RACK1, RAD18, RAD50, RAD51,
RAD51B, RAD52, RAD54L, RAD9A, RAD9B, RADIL, RADX, RAET1G, RAF1, RALBP1, RALGAPA2, RALGAPB, RAMAC, RAMP3, RANBP1, RANBP10, RANBP2, RANBP3, RANGAP1, RAPGEFL1, RARS2, RASGRF2, RASIP1, RASSF1, RASSF4,
RASSF5, RASSF8, RAVER1, RB1CC1, RBAK, RBAK-RBAKDN, RBBP5, RBBP6, RBBP7, RBBP9, RBFOX2, RBFOX3, RBL1, RBL2, RBM17, RBM22, RBM25, RBM26, RBM33, RBM34, RBM41, RBM42, RBM5, RBM6, RBM8A,
RBMS3, RBPJ, RBPMS, RC3H2, RCAN1, RCAN2, RCAN3, RCC1, RCHY1, RCL1, RCN1, RDH10, RDH11, RDH14, REC114, RECQL4, RECQL5, REEP4, REEP6, RELCH, RELL2, REPIN1, RERG, RETREG3, RETSAT,
REV3L, REXO1, REXO2, REXO5, RFC4, RFFL, RFT1, RFTN1, RFX1, RFX2, RGMA, RGS14, RGS19, RGS5, RHBDD1, RHBDF1, RHOA, RHOBTB1, RHOBTB2, RHOBTB3, RIBC1, RIC8B, RIDA, RIF1, RIMBP2,
RIMOC1, RIMS1, RIMS2, RIN3, RINL, RIOX1, RIOX2, RLIG1, RLIM, RMND1, RMND5B, RMP64, RNASE4, RNASEH2A, RNASEH2C, RND1, RNF10, RNF113A, RNF121, RNF145, RNF187, RNF220, RNF223, RNF224, RNF227,
RNF32, RNF4, RNF43, RNGTT, RNMT, RNPC3, RO60, ROPN1L, RORC, RPA1, RPA2, RPA3, RPAIN, RPAP2, RPAP3, RPGRIP1L, RPH3AL, RPIA, RPL10, RPL10A, RPL11, RPL12, RPL13, RPL15, RPL17,
RPL17-C18orf32, RPL18A, RPL22, RPL23A, RPL24, RPL26, RPL26L1, RPL27, RPL27A, RPL29, RPL30, RPL31, RPL32, RPL35A, RPL36, RPL36A, RPL36A-HNRNPH2, RPL37, RPL41, RPL5, RPL6, RPL7, RPL7A, RPL7L1, RPL8,
RPLP1, RPLP2, RPP21, RPP30, RPP40, RPS13, RPS14, RPS15A, RPS18, RPS19, RPS2, RPS23, RPS24, RPS25, RPS26, RPS27, RPS27A, RPS28, RPS29, RPS3, RPS4X, RPS6KA1, RPS6KA2, RPS6KB1, RPS6KB2,
RPS7, RPS8, RPSA, RPTOR, RRAS2, RRM1, RRP1, RRP12, RRP1B, RRS1, RSBN1, RSF1, RSL1D1, RSPH14, RSPH3, RSRC2, RTEL1, RTEL1-TNFRSF6B, RTL10, RTL8C, RTP1, RTTN, RUBCN, RUFY3, RUNDC3A,
RUNDC3B, RUNX1, RUVBL2, RWDD1, RWDD4, RYR1, S100A11, S100A13, S100A2, S1PR5, SAC3D1, SACK1C, SACK1E, SAFB2, SAG, SALL4, SAMD11, SAMD12, SAMD13, SAMD14, SAMD4B, SAMM50, SAP130, SAP30, SAP30L,
SAR1A, SAR1B, SARAF, SARM1, SARNP, SARS2, SART1, SART3, SASH3, SASS6, SATL1, SAV1, SAYSD1, SBK2, SBNO1, SBSN, SCAF1, SCAF11, SCAMP3, SCAMP4, SCAMP5, SCAND3, SCAPER, SCARB1, SCARB2,
SCGN, SCIMP, SCIN, SCLY, SCMH1, SCN4B, SCN5A, SCN8A, SCN9A, SCNM1, SCNN1B, SCYL3, SDC3, SDCCAG8, SDF2, SDHAF3, SDHB, SEC11A, SEC11C, SEC14L1, SEC14L5, SEC16B, SEC22A, SEC22B, SEC23IP,
SEC24C, SEC24D, SEC31A, SEC31B, SEC61A1, SEC61B, SEC61G, SEC63, SECISBP2, SECISBP2L, SECTM1, SEH1L, SEL1L, SELENBP1, SELENOH, SELENOI, SELENOW, SELL, SELPLG, SEM1, SEMA3B, SEMA4A, SEMA4B, SEMA4D, SEMA6C,
SEPSECS, SEPTIN11, SEPTIN2, SEPTIN4, SEPTIN5, SEPTIN8, SEPTIN9, SERBP1, SERGEF, SERINC4, SERPINB2, SERPINI1, SERTAD1, SERTAD3, SERTAD4, SESN1, SESN2, SET, SETD2, SETD3, SETD5, SETD9, SETDB2, SETMAR, SEZ6,
SF3A1, SF3A3, SF3B1, SF3B2, SF3B5, SFPQ, SFRP5, SFSWAP, SFT2D2, SFT2D3, SFTPB, SFXN5, SGCA, SGCE, SGF29, SGK2, SGK3, SGO1, SGSM2, SGSM3, SGTA, SH2B1, SH2D3A, SH2D5, SH2D6,
SH2D7, SH3BGR, SH3BGRL2, SH3BP1, SH3BP5, SH3GL2, SH3PXD2A, SH3RF2, SHANK2, SHARPIN, SHBG, SHC1, SHC2, SHCBP1L, SHF, SHLD1, SHLD3, SHMT1, SHMT2, SHOC2, SHPK, SHPRH, SHQ1, SIAH1, SIKE1,
SIL1, SIN3A, SIPA1L2, SIPA1L3, SIRPA, SIRT2, SIRT3, SIRT4, SIRT6, SKA2, SKAP1, SKIC3, SKIC8, SKP2, SLC12A4, SLC12A6, SLC12A8, SLC12A9, SLC13A3, SLC13A4, SLC14A1, SLC15A1, SLC16A1, SLC16A13, SLC16A5,
SLC17A3, SLC17A5, SLC19A1, SLC1A3, SLC20A2, SLC22A14, SLC22A2, SLC22A23, SLC22A4, SLC22A8, SLC23A1, SLC24A1, SLC24A4, SLC25A12, SLC25A19, SLC25A27, SLC25A30, SLC25A32, SLC25A34, SLC25A53, SLC25A6, SLC26A11, SLC27A4, SLC27A5, SLC29A1,
SLC2A10, SLC2A6, SLC30A3, SLC30A5, SLC30A6, SLC30A9, SLC31A1, SLC31A2, SLC33A2, SLC35A1, SLC35B4, SLC35E3, SLC35F3, SLC35F5, SLC35H1, SLC36A1, SLC36A3, SLC37A3, SLC38A1, SLC38A10, SLC38A12, SLC38A7, SLC38A9, SLC39A7, SLC3A2,
SLC41A1, SLC43A1, SLC43A2, SLC44A2, SLC46A1, SLC49A4, SLC4A1AP, SLC4A2, SLC50A1, SLC51A, SLC5A10, SLC5A11, SLC5A9, SLC60A2, SLC6A12, SLC6A13, SLC6A15, SLC6A3, SLC7A6, SLC7A6OS, SLC7A8, SLC7A9, SLC9A6, SLC9D1, SLCO2A1,
SLMAP, SLX4IP, SMAD3, SMAD7, SMARCA2, SMARCAL1, SMARCB1, SMARCC1, SMARCC2, SMARCD3, SMC1A, SMC4, SMCR8, SMG1, SMG5, SMG6, SMG7, SMIM10, SMIM10L1, SMIM12, SMIM13, SMIM22, SMIM23, SMIM26, SMIM30,
SMPD3, SMTN, SMUG1, SMYD4, SNAP47, SNAP91, SNAPC3, SNAPC4, SNAPIN, SNCB, SND1, SNF8, SNIP1, SNRNP25, SNRNP40, SNRNP48, SNRNP70, SNRPA, SNRPA1, SNRPB, SNRPC, SNRPD3, SNRPE, SNRPF, SNU13,
SNUPN, SNW1, SNX1, SNX11, SNX14, SNX16, SNX17, SNX19, SNX24, SNX27, SNX3, SNX33, SNX5, SNX8, SNX9, SOBP, SOCS7, SOD1, SOD2, SON, SORBS2, SORCS1, SORL1, SORT1, SOS1,
SOX30, SOX5, SOX6, SP140L, SP2, SP4, SP7, SPACA3, SPACA6, SPAG16, SPAG17, SPAG6, SPAG9, SPAST, SPATA24, SPC25, SPCS1, SPCS2, SPECC1, SPEF1, SPEF2, SPEM2, SPIDR, SPIN2B, SPIRE2,
SPMIP3, SPMIP9, SPN, SPOP, SPP2, SPRED1, SPRED3, SPRING, SPRTN, SPRYD7, SPSB1, SPTAN1, SPTBN1, SPTBN4, SPTSSA, SQSTM1, SRCAP, SRCIN1, SREBF2, SREK1IP1, SRGAP3, SRP14, SRP68, SRP9, SRPRB,
SRRM1, SRRM2, SRRT, SRSF1, SRSF10, SRSF11, SRSF2, SRSF3, SRSF7, SRSF9, SS18L1, SSB, SSBP2, SSBP3, SSH1, SSH2, SSNA1, SSR2, SSR3, SSR4, ST3GAL1, ST3GAL2, ST3GAL3, ST6GALNAC2, ST7,
ST7L, STAB2, STAG3, STAM, STARD10, STARD4, STAT6, STAU1, STC2, STIM1, STING1, STK10, STK25, STK32A, STMN1, STMN3, STN1, STON2, STOX2, STRA6, STRADA, STRADB, STRIP1, STRN, STRN3,
STRN4, STUB1, STUM, STX11, STX16, STX16-NPEPL1, STX18, STX2, STX4, STXBP2, STYK1, SUCLA2, SUCLG1, SUCO, SUFU, SUGP1, SUGT1, SULT1A2, SUMF1, SUN1, SUN2, SUOX, SUPT4H1, SUPT5H, SUPT6H,
SUPT7L, SUSD4, SUV39H1, SUZ12, SVBP, SVOP, SVOPL, SWT1, SYBU, SYCP3, SYDE1, SYMPK, SYN2, SYNE3, SYNGR3, SYNJ2, SYNJ2BP, SYNJ2BP-COX16, SYT12, SYT17, SYT3, SYTL1, SYTL3, SZRD1, TAB2,
TAC1, TACC1, TACC2, TACC3, TACO1, TADA3, TAF1, TAF12, TAF13, TAF4, TAF5, TAF5L, TAF6, TAF8, TAFA2, TALDO1, TAOK1, TARBP2, TARDBP, TARS2, TARS3, TAS2R14, TAS2R41, TATDN1, TATDN2,
TATDN3, TAX1BP3, TBC1D10B, TBC1D13, TBC1D19, TBC1D2, TBC1D23, TBC1D24, TBC1D28, TBC1D2B, TBC1D31, TBC1D32, TBC1D8B, TBCCD1, TBCD, TBCE, TBL3, TBP, TBPL2, TBX10, TBX6, TC2N, TCEA2, TCEA3, TCEAL9,
TCEANC2, TCERG1, TCF25, TCF3, TCHP, TCOF1, TCP1, TCP10L, TCTA, TCTN1, TCTN3, TDG, TDP1, TDRD12, TDRD3, TDRD9, TDRKH, TECPR1, TECR, TEDC1, TEDC2, TEF, TEFM, TEKT1, TEKTL1,
TEN1, TENM2, TENT2, TENT4B, TENT5A, TERF2, TES, TESK2, TESPA1, TEX101, TEX11, TEX19, TEX2, TEX30, TEX38, TEX56P, TFAM, TFAP2E, TFDP1, TFDP3, TFEB, TFG, TFPT, TFR2, TFRC,
TGFB1, TGFB3, TGFBI, TGIF1, TGM2, THAP1, THAP11, THAP12, THAP2, THAP4, THAP5, THAP6, THAP9, THBS1, THEM6, THEMIS2, THG1L, THNSL2, THOC1, THOC2, THOC3, THOP1, THRA, THRAP3, THRSP,
THSD4, THTPA, THUMPD1, THYN1, TIAL1, TICAM2, TIGD6, TIMD4, TIMM13, TIMM17A, TIMM21, TIMM22, TIMM44, TIMM8A, TIMMDC1, TJAP1, TJP3, TKFC, TLCD3B, TLCD4, TLE3, TLE4, TLK2, TLN1, TM2D3,
TM4SF1, TM4SF5, TM9SF2, TM9SF4, TMBIM4, TMBIM6, TMC7, TMC8, TMCO1, TMED1, TMED3, TMED5, TMED7, TMED9, TMEM100, TMEM101, TMEM102, TMEM106A, TMEM109, TMEM11, TMEM115, TMEM117, TMEM120B, TMEM121, TMEM126A,
TMEM126B, TMEM127, TMEM129, TMEM131, TMEM138, TMEM150A, TMEM160, TMEM161A, TMEM161B, TMEM167A, TMEM167B, TMEM184B, TMEM186, TMEM204, TMEM208, TMEM214, TMEM223, TMEM230, TMEM242, TMEM245, TMEM248, TMEM25, TMEM258, TMEM259, TMEM263,
TMEM267, TMEM272, TMEM33, TMEM43, TMEM44, TMEM54, TMEM59, TMEM60, TMEM63B, TMEM67, TMEM69, TMEM70, TMEM74, TMEM74B, TMEM79, TMEM80, TMEM9, TMOD3, TMPRSS3, TMPRSS9, TMTC3, TMTC4, TMUB1, TMUB2, TNFAIP1,
TNFRSF10D, TNFRSF14, TNFRSF21, TNFSF14, TNFSF8, TNKS2, TNNT2, TNNT3, TNPO2, TNR, TNRC6C, TNS2, TNXB, TOB1, TOE1, TOGARAM1, TOLLIP, TOM1, TOM1L2, TOMM20, TOMM40, TOMM40L, TOMM6, TOMM7, TOMM70,
TONSL, TOP3A, TOP3B, TOR1A, TOR1AIP1, TOR1AIP2, TOR2A, TOX2, TP53, TP53BP1, TPD52, TPD52L2, TPGS2, TPP2, TPR, TPRN, TPX2, TRABD, TRABD2A, TRABD2B, TRAF2, TRAF3, TRAF5, TRAF7, TRAJ50,
TRAJ59, TRAK1, TRAK2, TRAPPC10, TRAPPC11, TRAPPC13, TRAPPC2, TRAPPC2B, TRAPPC3, TRAPPC4, TRAPPC8, TRAPPC9, TRBV4-1, TRBV6-8, TRBV7-2, TRBV7-9, TRBV9, TREX1, TRIAP1, TRIB3, TRIM10, TRIM11, TRIM15, TRIM16, TRIM16L,
TRIM17, TRIM2, TRIM23, TRIM25, TRIM27, TRIM4, TRIM45, TRIM46, TRIM5, TRIM54, TRIM62, TRIM66, TRIO, TRIOBP, TRIP10, TRIP11, TRIP13, TRIP4, TRIP6, TRIR, TRMO, TRMT10A, TRMT10B, TRMT11, TRMT112,
TRMT13, TRMT1L, TRMT2A, TRMT61A, TRNT1, TRPC4, TRPC4AP, TRPM4, TRRAP, TRUB1, TSACC, TSC2, TSEN15, TSFM, TSGA10, TSHZ3, TSLIG2, TSLIG3C, TSNAX, TSNAX-DISC1, TSNAXIP1, TSPAN1, TSPAN3, TSPAN32, TSPAN33,
TSPOAP1, TSPYL2, TSR3, TSSC4, TSSK3, TSTD1, TSTD2, TTBK1, TTBK2, TTC1, TTC13, TTC21A, TTC23, TTC27, TTC3, TTC33, TTC38, TTC39A, TTC9B, TTLL11, TTLL12, TTLL13, TTLL3, TTLL4, TTLL6,
TTLL7, TTYH1, TTYH2, TTYH3, TUBA1B, TUBB, TUBD1, TUBE1, TUBG1, TUBGCP2, TUBGCP3, TUBGCP4, TUBGCP6, TUFM, TULP3, TUSC2, TUT1, TUT4, TVP23B, TXLNA, TXLNB, TXLNG, TXN2, TXNDC11, TXNDC12,
TXNDC15, TXNDC16, TXNDC17, TXNDC9, TXNL1, TXNL4B, TYK2, TYW3, U2AF1L4, UAP1, UBA1, UBA3, UBA52, UBA6, UBAC1, UBAC2, UBALD1, UBAP1, UBAP2, UBAP2L, UBE2D1, UBE2D2, UBE2D3, UBE2D4, UBE2F,
UBE2H, UBE2I, UBE2L3, UBE2N, UBE2O, UBE2Q1, UBE2QL1, UBE2S, UBE2V1, UBE2Z, UBE3A, UBE3D, UBE4B, UBFD1, UBL3, UBL7, UBLCP1, UBN1, UBP1, UBQLN1, UBQLN4, UBR2, UBTD1, UBXN11, UBXN4,
UBXN8, UCHL5, UCK1, UCK2, UCKL1, UFC1, UFD1, UFSP1, UFSP2, UGGT1, UGP2, UGT1A3, ULK4, UMAD1, UMPS, UNC13A, UNC13D, UNC5D, UNK, UNKL, UPF3B, UPK2, UQCC1, UQCC4, UQCC6,
UQCR10, UQCRB, UQCRC1, UQCRC2, UQCRFS1, UQCRQ, URGCP, URI1, UROS, USE1, USF1, USH1C, USP11, USP15, USP16, USP21, USP24, USP31, USP35, USP36, USP38, USP39, USP40, USP43, USP44,
USP48, USP5, USP7, USP8, USPL1, UST, UTP11, UTP14A, UTP15, UTP3, UTP6, UXT, VAC14, VAMP4, VAMP7, VAPA, VARS2, VASP, VAT1, VCPIP1, VDAC2, VDR, VEZT, VGLL3, VHL,
VIM, VIPAS39, VKORC1, VLDLR, VMA12, VMA22, VNN2, VPS11, VPS13D, VPS16, VPS26C, VPS29, VPS33A, VPS33B, VPS35L, VPS37A, VPS37B, VPS41, VPS45, VPS4A, VPS50, VPS52, VPS53, VRK1, VRK3,
VSIG1, VSIG10, VTI1B, VWA1, VWA5B1, WAPL, WAS, WASF1, WASHC3, WASHC4, WBP2, WDCP, WDFY2, WDPCP, WDR18, WDR24, WDR25, WDR26, WDR27, WDR3, WDR31, WDR35, WDR36, WDR37, WDR4,
WDR46, WDR55, WDR59, WDR6, WDR62, WDR64, WDR7, WDR74, WDR77, WDR81, WDR82, WDR87, WDR89, WDTC1, WFDC1, WFDC12, WFDC6, WFDC8, WNK1, WNK3, WNK4, WNT10B, WNT2B, WNT5B, WNT7B,
WNT8B, WRAP53, WRAP73, WRN, WRNIP1, WSCD2, WTAP, WWC1, WWOX, XKR6, XKR8, XKR9, XPC, XPO1, XPO6, XPOT, XPR1, XRCC1, XRCC4, XRN2, XRRA1, XTBD1, XYLB, XYLT2, YARS2,
YBX2, YBX3, YIF1B, YIPF6, YJU2B, YME1L1, YPEL4, YTHDC1, YTHDF1, YWHAG, YWHAQ, YWHAZ, YY1, ZBED6, ZBTB10, ZBTB17, ZBTB18, ZBTB32, ZBTB37, ZBTB4, ZBTB40, ZBTB41, ZBTB49, ZBTB7A, ZBTB8B,
ZC2HC1C, ZC3H10, ZC3H11A, ZC3H12A, ZC3H12D, ZC3H15, ZC3H18, ZC4H2, ZCCHC17, ZCCHC4, ZCCHC7, ZCCHC8, ZCWPW2, ZDHHC14, ZDHHC15, ZDHHC16, ZDHHC17, ZDHHC18, ZFAND2A, ZFAND4, ZFAND6, ZFC3H1, ZFHX2, ZFHX4, ZFP1,
ZFP14, ZFP28, ZFP3, ZFP30, ZFP36L1, ZFP37, ZFP69B, ZFP82, ZFP90, ZFP91, ZFP91-CNTF, ZFR, ZFYVE1, ZFYVE19, ZFYVE28, ZGPAT, ZIC2, ZIK1, ZKSCAN2, ZKSCAN4, ZKSCAN5, ZKSCAN8, ZMAT5, ZMIZ1, ZMIZ2,
ZMPSTE24, ZMYM1, ZMYM4, ZMYM6, ZMYND11, ZMYND12, ZMYND8, ZNF10, ZNF112, ZNF12, ZNF133, ZNF134, ZNF140, ZNF143, ZNF146, ZNF148, ZNF155, ZNF165, ZNF169, ZNF17, ZNF174, ZNF180, ZNF181, ZNF184, ZNF185,
ZNF189, ZNF2, ZNF200, ZNF207, ZNF211, ZNF212, ZNF213, ZNF219, ZNF221, ZNF222, ZNF223, ZNF224, ZNF225, ZNF226, ZNF227, ZNF229, ZNF230, ZNF232, ZNF233, ZNF234, ZNF235, ZNF236, ZNF239, ZNF24, ZNF25,
ZNF256, ZNF26, ZNF260, ZNF263, ZNF268, ZNF274, ZNF276, ZNF277, ZNF280C, ZNF280D, ZNF281, ZNF282, ZNF283, ZNF284, ZNF285, ZNF286A, ZNF286B, ZNF292, ZNF3, ZNF30, ZNF302, ZNF304, ZNF316, ZNF317, ZNF32,
ZNF324, ZNF324B, ZNF329, ZNF331, ZNF333, ZNF337, ZNF33A, ZNF33B, ZNF343, ZNF345, ZNF350, ZNF354A, ZNF354B, ZNF354C, ZNF358, ZNF37A, ZNF382, ZNF383, ZNF384, ZNF394, ZNF398, ZNF404, ZNF416, ZNF417, ZNF419,
ZNF420, ZNF425, ZNF428, ZNF436, ZNF444, ZNF446, ZNF449, ZNF45, ZNF451, ZNF460, ZNF461, ZNF470, ZNF473, ZNF485, ZNF488, ZNF500, ZNF510, ZNF511, ZNF511-PRAP1, ZNF513, ZNF514, ZNF518A, ZNF521, ZNF524, ZNF527,
ZNF529, ZNF530, ZNF532, ZNF536, ZNF540, ZNF544, ZNF546, ZNF547, ZNF548, ZNF549, ZNF550, ZNF551, ZNF552, ZNF554, ZNF565, ZNF566, ZNF567, ZNF568, ZNF569, ZNF570, ZNF571, ZNF573, ZNF575, ZNF582, ZNF583,
ZNF584, ZNF585B, ZNF586, ZNF587, ZNF587B, ZNF589, ZNF597, ZNF598, ZNF599, ZNF605, ZNF606, ZNF607, ZNF610, ZNF613, ZNF621, ZNF624, ZNF628, ZNF649, ZNF652, ZNF655, ZNF658, ZNF667, ZNF674, ZNF684, ZNF687,
ZNF688, ZNF689, ZNF691, ZNF697, ZNF707, ZNF710, ZNF717, ZNF721, ZNF736, ZNF74, ZNF740, ZNF749, ZNF75D, ZNF771, ZNF772, ZNF773, ZNF774, ZNF776, ZNF780A, ZNF780B, ZNF781, ZNF782, ZNF786, ZNF787, ZNF79,
ZNF790, ZNF793, ZNF8, ZNF805, ZNF827, ZNF829, ZNF830, ZNF837, ZNF839, ZNF84, ZNF843, ZNF850, ZNF862, ZNF875, ZNF879, ZNF891, ZNFX1, ZNHIT3, ZNRD2, ZPR1, ZRANB3, ZSCAN18, ZSCAN2, ZSCAN20, ZSCAN22,
ZSCAN30, ZSCAN31, ZSCAN32, ZSCAN5A, ZSWIM2, ZSWIM8, ZSWIM9, ZUP1, ZW10, ZWINT, ZXDC, ZYX, ZZEF1, ZZZ3
